BARHL2 (BarH like homeobox 2)
Homo sapiens, ChEA3 tissue library, urinary

Content: genes co-expressed with the factor in samples of this tissue

Co-expressed genes (300):
NKX2-5, HAND1, BRSK2, CDC25A, CDX2, MPP2, DLX4, NT5C3B, GATA4, GBX1, DHFR, DPYSL5, DMRTA2, ZNF689, PTF1A, JPH3, LBX1, PITX3, HTR6, NCAPD3, SLAIN1, MDC1, RNF40, CERS1, HOXD13,
SLIT2, SP9, SPINK2, IGF2BP1, ENTREP3, MCM10, CDT1, SYT3, HMX3, PARP1, ENO1, RP11-452G18.2, RADX, NCAPH, RPS2P46, INTS14, PCDH19, LINC02693, NEUROG2, RFC2, EXO1, ZNF768, TOP3A, LHX2, RPS2,
BHLHE23, COPS3, RDM1, CKB, DIRAS1, EPOP, NKX2-8, PDXP, GATA6, REEP2, SSRP1, EIF4A3, ZKSCAN8P2, CDC6, AGBL5, RAC3, TIPIN, MPI, NME4, UBE2O, CENPU, EFTUD2, MTHFD1, CHAF1A, RIMS4,
USP39, ABT1, TAF5, TUBG1, CCDC117, HDHD5, HROB, SMOC1, KRTAP19-1, FOXG1, FTLP12, NABP2, BCOR, GEMIN4, ICMT, XRCC6, BIRC5, KHSRP, C1QBP, CCT7, SNAP47, DLX2, CFC1, URAD, POLR3A,
RNASEH2A, ELOVL4, SIX1, MCM2, PRC1, FOXRED2, POU4F1, SCML2, RP11-927P21.9, SLC35F1, EN2, MID1, VAX2, IGKV1OR1-1, SPEM1, UBE2S, MIF, RPL8, GRK6, MYBL2, GLO1, SNRPB, GLA, MCM3, CDC45,
FZD9, CDC23, KPNB1, NUP205, WBP11, MRPL12, CDC7, NCAPD2, EEF2, ZNF503, TARS2, POLA2, RPA1, RFC5, PRR14, CSPG5, SNRPA1, ALKBH5, GMNN, HIRIP3, DEAF1, PRMT5, TCOF1, TPI1, PAX3,
NVL, MCM7, EDC3, TIMM17B, FEN1, RANBP1, SNCB, BLM, ESPL1, DHX30, KCNC1, BYSL, AMOT, CCDC140, SMC1A, NKRF, MLST8, VSX2, NUP133, MCM6, XTBD1, UBE2M, RAD54L, CENPV, JAKMIP1,
PCGF6, NRGN, DTL, PRPF8, CSNK1E, HDDC3, RP11-251G23.2, NOLC1, TEX36, SENP3, ESS2, CIAO1, ARHGDIG, SLFN11, FAM199X, DPF1, FOXM1, RPA2, RRM1, CCDC28A-AS1, TRIP13, PPM1E, PSMC3IP, NT5C1A, DARS2,
FOXK2, DNAAF5, NKX3-2, DCLRE1A, RNF138, UTF1, NPAS1, SETD1A, TICRR, MCMBP, PAICS, BUB1, KIF11, CCT3, NAF1, TRIM9, FBXO5, SRP68, C18ORF21, DCLRE1B, PFAS, PRRT4, NDC1, CDCA5, CKAP2,
ARRB2, MRPL37, WNT10B, TRAP1, POLR1B, AGK, ACLY, FBL, GNAZ, ALKBH1, FANCI, TIGD3, C19orf81, SUPT16H, RIMKLA, NCAPG, ALYREF, BCRP7, USP1, UNG, FOXC1, LIN28B, VGLL2, TBXT, PPP5C,
BRD2, MASTL, RP11-536C10.19, SFXN1, ALX4, ORC1, AHRR, RRP7A, HPRT1, MAZ, RP6-24A23.6, NCAPG2, PIP5K1A, GPRASP2, TMEM106C, ABCF1, FNDC10, MMD2, LMNB1, HIRA, CTPS1, HOXB9, MORF4L2, PA2G4, CBX2,
KLHDC3, ARID3B, ERCC6L, FMC1-LUC7L2, VPS33A, BLMH, RPRD1A, ELK1, CHRNA3, ZNF777, SSMEM1, FARSA, DRG1, KIF4A, C22orf46P, NPPC, RP11-545G3.2, AURKB, CCDC184, TCP1, GTF3C1, PDX1, CMTR1, BORA, YWHAE
